Organism: Rattus norvegicus
Source: miEAA, NPInter precursor

microRNAs (1):
- rno-mir-146a

microRNA set: MALAT1
